# carboxy-lyase activity

Organism: Macaca mulatta
Source: Gene Ontology annotations
Aspect: molecular function
Evidence codes: IBA biological aspect of ancestor; IEA electronic annotation

Catalysis of the nonhydrolytic addition or removal of a carboxyl group to or from a compound.

Genes annotated directly (3):
- ACMSD (aminocarboxymuconate semialdehyde decarboxylase): enables, IEA; IBA
- ECHDC1 (ethylmalonyl-CoA decarboxylase 1): enables, IBA; IEA
- GADL1 (glutamate decarboxylase like 1): enables, IEA; IBA

Genes annotated directly: enables, IEA (6):
- COQ4 (coenzyme Q4)
- DDC (dopa decarboxylase)
- GAD1 (glutamate decarboxylase 1)
- GAD2 (glutamate decarboxylase 2)
- HDC (histidine decarboxylase)
- MVD (mevalonate diphosphate decarboxylase)

Further genes annotated to more specific terms (22):
- MLYCD (malonyl-CoA decarboxylase)
- PCK1 (phosphoenolpyruvate carboxykinase 1)
- PISD (phosphatidylserine decarboxylase)
- GGCX (gamma-glutamyl carboxylase)
- ME1 (malic enzyme 1)
- ACOD1 (aconitate decarboxylase 1)
- AMD1 (adenosylmethionine decarboxylase 1)
- OSGIN1 (oxidative stress induced growth inhibitor 1)
- AZIN1 (antizyme inhibitor 1)
- A0A1D5QVF7
- UMPS (uridine monophosphate synthetase)
- PAICS (phosphoribosylaminoimidazole carboxylase and phosphoribosylaminoimidazolesuccinocarboxamide synthase)
- CSAD (cysteine sulfinic acid decarboxylase)
- UROD (uroporphyrinogen decarboxylase)
- ODC1 (ornithine decarboxylase 1)
- URAD (ureidoimidazoline (2-oxo-4-hydroxy-4-carboxy-5-) decarboxylase)
- A0A5F8AC01
- PCK2 (phosphoenolpyruvate carboxykinase 2, mitochondrial)
- GOT1 (glutamic-oxaloacetic transaminase 1)
- DDT (D-dopachrome tautomerase)
- UXS1 (UDP-glucuronate decarboxylase 1)
- FAHD1 (fumarylacetoacetate hydrolase domain containing 1)

Identifier: GO:0016831
Synonyms: decarboxylase activity
Parent terms: is a carbon-carbon lyase activity
Child terms with annotated genes: aminocarboxymuconate-semialdehyde decarboxylase activity (1); adenosylmethionine decarboxylase activity (1); aromatic-L-amino-acid decarboxylase activity (1); diphosphomevalonate decarboxylase activity (1); glutamate decarboxylase activity (2); histidine decarboxylase activity (1); methyl/ethyl malonyl-CoA decarboxylase activity (1); ornithine decarboxylase activity (3); orotidine-5'-phosphate decarboxylase activity (1); phosphatidylserine decarboxylase activity (2); phosphoenolpyruvate carboxykinase activity (2); phosphoribosylaminoimidazole carboxylase activity (1); sulfinoalanine decarboxylase activity (1); uroporphyrinogen decarboxylase activity (1); gamma-glutamyl carboxylase activity (1); oxaloacetate decarboxylase activity (2); D-dopachrome decarboxylase activity (2); aconitate decarboxylase activity (1); UDP-glucuronate decarboxylase activity (1); malonyl-CoA decarboxylase activity (2); 2-oxo-4-hydroxy-4-carboxy-5-ureidoimidazoline decarboxylase activity (1); 4-hydroxy-3-methoxy-5-polyprenylbenzoate decarboxylase activity (1)
